# maturation of SSU-rRNA from tricistronic rRNA transcript (SSU-rRNA 5.8S rRNA LSU-rRNA)

Organism: Homo sapiens
Source: miEAA, miRPathDB GO Biological process mature

microRNAs (1):
hsa-miR-16-5p
